Organism: Rattus norvegicus
Source: miEAA, GO Annotations indirect mature

microRNAs (2):
rno-miR-214-3p rno-miR-200a-3p

microRNA set: lung-associated mesenchyme development (GO:0060484)
